Organism: Schizosaccharomyces pombe
Source: Gene Ontology annotations
Aspect: biological process
Evidence codes: EXP inferred from experiment; IBA biological aspect of ancestor; IMP mutant phenotype; ISO sequence orthology; NAS non-traceable author statement

Genes annotated directly (14):
- mdm28 (putative potassium ion transporter Mdm28): involved in, ISO
- ppr4 (translation regulator Ppr4): involved in, EXP PMID:38499152; IMP (has input UniProtKB:P07657) PMID:38499152; NAS PMID:38499152
- ppr10 (protein Ppr10): involved in, IMP PMID:28334955; EXP PMID:34119521
- mrh5 (RNA helicase): involved in, EXP PMID:38499152; IMP (has input UniProtKB:P07657) PMID:38499152; NAS PMID:38499152
- mpa1 (protein Mpa1): involved in, IMP PMID:28334955; EXP PMID:34119521
- fmt1 (methionyl-tRNA formyltransferase Fmt1): involved in, ISO
- mug178 (mitochondrial 37S ribosomal protein bS1m): involved in, IMP PMID:34634819; IBA
- mti2 (translation initiation factor IF-2Mt): involved in, EXP PMID:31350787; IMP PMID:40427588; IBA
- mtf2 (translation protein): involved in, EXP PMID:29458562; EXP PMID:38499152; IMP (has input UniProtKB:P07657) PMID:38499152; NAS PMID:38499152
- mti3: involved in, EXP PMID:31350787; IBA
- cbp8 (protein Cbp8): involved in, IMP PMID:34634819
- sls1 (translation factor Sls1): involved in, EXP PMID:38499152; IMP (has input UniProtKB:P07657) PMID:38499152; NAS PMID:38499152
- mrp51 (mitochondrial 37S ribosomal protein bS1m): involved in, IMP PMID:34634819; IBA
- cbp7 (protein Cbp7): involved in, IMP PMID:34634819

Complexes and other annotated entities (1):
- MRH5C complex: involved in, NAS PMID:38499152

GO term: mitochondrial translational initiation
The process preceding formation of the peptide bond between the first two amino acids of a protein in a mitochondrion. This includes the formation of a complex of the ribosome, mRNA, and an initiation complex that contains the first aminoacyl-tRNA.
Identifier: GO:0070124
Synonyms: mitochondrial translation initiation
Parent terms: is a translational initiation; part of mitochondrial translation
